Organism: Homo sapiens
Source: Enrichr library DisGeNET
Set type: genes associated with a disease
Resource: https://www.disgenet.org

Genes (68):
- ZNF24 (zinc finger protein 24)
- RIMS2 (regulating synaptic membrane exocytosis 2)
- DECR1 (2,4-dienoyl-CoA reductase 1)
- PRPF31 (pre-mRNA processing factor 31)
- CLIP1 (CAP-Gly domain containing linker protein 1)
- ADAMTS17 (ADAM metallopeptidase with thrombospondin type 1 motif 17)
- STX1A (syntaxin 1A)
- LIMK1 (LIM domain kinase 1)
- FBN1 (fibrillin 1)
- DLG4 (discs large MAGUK scaffold protein 4)
- PDLIM5 (PDZ and LIM domain 5)
- STAG3 (STAG3 cohesin complex component)
- FGFR4 (fibroblast growth factor receptor 4)
- SERPINA1 (serpin family A member 1)
- ATR (ATR checkpoint kinase)
- CLIP2 (CAP-Gly domain containing linker protein 2)
- CBLL2 (Cbl proto-oncogene like 2)
- PRKN (parkin RBR E3 ubiquitin protein ligase)
- ADAMTSL2 (ADAMTS like 2)
- FZD5 (frizzled class receptor 5)
- LAT2 (linker for activation of T cells family member 2)
- FZD9 (frizzled class receptor 9)
- AVP (arginine vasopressin)
- TRPV6 (transient receptor potential cation channel subfamily V member 6)
- GTF2I (general transcription factor IIi)
- LOX (lysyl oxidase)
- PCNA (proliferating cell nuclear antigen)
- NSUN5 (NOP2/Sun RNA methyltransferase 5)
- COX8A (cytochrome c oxidase subunit 8A)
- PRDM9 (PR/SET domain 9)
- TRIM74 (tripartite motif containing 74)
- WRN (WRN RecQ like helicase)
- SPRR2A (small proline rich protein 2A)
- BUD23 (BUD23 rRNA methyltransferase and ribosome maturation factor)
- EIF4H (eukaryotic translation initiation factor 4H)
- CNOT1 (CCR4-NOT transcription complex subunit 1)
- MUL1 (mitochondrial E3 ubiquitin protein ligase 1)
- MLXIPL (MLX interacting protein like)
- CTCF (CCCTC-binding factor)
- RFC2 (replication factor C subunit 2)
- CLDN3 (claudin 3)
- TBL2 (transducin beta like 2)
- ADAMTS10 (ADAM metallopeptidase with thrombospondin type 1 motif 10)
- GTF2IRD2 (GTF2I repeat domain containing 2)
- TRIM50 (tripartite motif containing 50)
- TRPC3 (transient receptor potential cation channel subfamily C member 3)
- HSPB1 (heat shock protein family B (small) member 1)
- FZD3 (frizzled class receptor 3)
- CLDN4 (claudin 4)
- SRC (SRC proto-oncogene, non-receptor tyrosine kinase)
- BCL7B (BAF chromatin remodeling complex subunit BCL7B)
- CDKN1C (cyclin dependent kinase inhibitor 1C)
- NCF1 (neutrophil cytosolic factor 1)
- S100A12 (S100 calcium binding protein A12)
- LTBP2 (latent transforming growth factor beta binding protein 2)
- PDLIM1 (PDZ and LIM domain 1)
- GTF2IP1 (general transcription factor IIi pseudogene 1)
- WBS2
- SHH (sonic hedgehog signaling molecule)
- TRIM73 (tripartite motif containing 73)
- BAZ1B (bromodomain adjacent to zinc finger domain 1B)
- POMC (proopiomelanocortin)
- CACNA2D1 (calcium voltage-gated channel auxiliary subunit alpha2delta 1)
- SYN1 (synapsin I)
- FZD1 (frizzled class receptor 1)
- CALCA (calcitonin related polypeptide alpha)
- GTF2IRD1 (GTF2I repeat domain containing 1)
- ELN (elastin)

Gene list: Williams Syndrome
